# mitochondrial membrane organization

Organism: Caenorhabditis elegans
Source: Gene Ontology annotations
Aspect: biological process
Evidence codes: IEA electronic annotation; IMP mutant phenotype

A process that is carried out at the cellular level which results in the assembly, arrangement of constituent parts, or disassembly of a mitochondrial membrane, either of the lipid bilayer surrounding a mitochondrion.

Genes annotated directly (2):
- crls-1 (Cardiolipin synthase (CMP-forming)): involved in, IMP (occurs in germ cell) PMID:22174409; IEA
- pgs-1 (CDP-diacylglycerol--glycerol-3-phosphate 3-phosphatidyltransferase): involved in, IMP (occurs in germ cell) PMID:22174409

Further genes annotated to more specific terms (23):
cox-18, mtx-1, mtx-2, romo-1, immt-1, immt-2, dnj-9, Y62E10A.20, tomm-70, R04F11.5, bcs-1, tin-13, gop-3, W04C9.2, tin-9.1, acl-3, Y94A7B.11, chch-3, tin-10, moma-1, C47G2.3, K11H12.8, oxa-1

Identifier: GO:0007006
Synonyms: mitochondrial membrane organisation
Parent terms: is a mitochondrion organization; is a membrane organization
Child terms with annotated genes: inner mitochondrial membrane organization (20); outer mitochondrial membrane organization (3); protein insertion into mitochondrial membrane (7)
